Organism: Homo sapiens
Source: ChEA3 tissue library, brain
Content: genes co-expressed with the factor in samples of this tissue

Co-expressed genes (300):
CAMK2N1, PLXNA2, NGRN, VXN, LINGO1, KCNQ2, B3GAT1, MPPED1, SCRT1, SEPTIN5, JPH4, PDE2A, AGAP3, UNC5A, APBA2, ADGRB2, CDK5R1, DIRAS1, BRSK1, NPTXR, NRGN, JPH3, KCNH3, CELSR2, SHISA7,
BHLHE22, PSD, CALM3, SLC17A7, SEPTIN3, KCNJ4, SULT4A1, TBR1, RIMS3, PDZD4, EPHB6, SNPH, ASPNAT, DMTN, NGEF, SV2A, IQSEC1, KCNAB2, ARHGEF25, DNM1, FBXO41, BRSK2, FBXL16, PANX2, KCNS1,
PACSIN1, CACNB1, STMN3, NCS1, PNMA8B, RP5-1187M17.10, RUNDC3A, GRK2, DGKZ, PRKAR1B, SYN1, CAMK2A, CHRM1, DLG4, STXBP1, ABR, GDI1, FAM163B, PPP2R2C, RNF112, CLSTN1, CACNG3, RPH3A, DDN, CRACDL,
CAMKV, GNAO1, FAM131B, MGAT5B, STX1A, SIRPA, KIF5A, ELFN2, TPPP, KCNJ9, TOLLIP, YWHAH, ARF3, OLFM1, SLC6A17, THRA, SYP, SCAMP5, EEF1A2, SLC6A7, NSMF, LRTM2, NCDN, RAB3A, SYNPO,
CPLX2, CLIP3, C1orf115, SNN, MAP3K10, SYT7, ATP2A2, KIFC2, TMEM151B, GOLGA7B, APBB1, GSK3A, KNDC1, SLC8A2, IQSEC2, SYN2, PHYHIP, CAMTA2, PIP5K1C, KLC2, FAIM2, CAMKK1, TESPA1, HCN2, ARHGEF4,
LYNX1, CACNA1I, ICAM5, RAPGEFL1, ASIC1, HPCA, RBFOX1, ATXN7L3, SH3GL2, STX1B, PPFIA3, PPP1R9B, ITPKA, PTK2B, MAPK8IP2, LMTK3, MAPK8IP3, ASPHD1, SNCB, NEURL1, GRIN1, RASD1, RASGRF1, TMEM59L, PRKCG,
AGAP2, SYNGR1, CABP1, LRP3, SPRYD3, SLC22A17, ANKRD34A, LMO4, SPTBN2, PTPRN2, GALNT9, AC255361.1, SLC60A1, MAPK11, KCNF1, ITPK1, SSBP3, PDXP, CTNND2, ATP6V1G2, PNCK, RIPOR1, MPP2, VIPR1, PI4KA,
SBF1, EXTL1, HS3ST4, MYT1L, PTPRD, MAPRE3, CTXN1, CEP170B, CBX7, CCK, DLGAP3, SLC12A5, SERPINI1, FKBP8, SHANK1, ATP2B3, CNTNAP1, BMERB1, RNF44, ADGRB1, MT-ND1, BSN, NYAP1, WBP2, AGAP1,
KLHDC3, PHF24, ATP2B2, TEF, PPP1R12C, PRRT1, TLE5, KCNN1, MGLL, ABHD8, CHN1, RAB11FIP4, CAMK2B, IQSEC3, UNC13A, GIT1, RAB6B, ATP1A3, RAB15, PRKCZ, YPEL4, NRN1, PLEKHM2, CDK5R2, NMNAT2,
VAMP2, DNAJB2, KIF1A, MINK1, ADAM11, TTBK1, PALM, TMCC2, ADCY1, DLGAP1, GPR162, PPP3R1, CA11, LRRC4B, BCL2L2, UBE2QL1, CASKIN1, IGSF8, VWA5B2, VSNL1, TOM1L2, PITPNM3, ABLIM2, SRRM4, B4GAT1,
RTN1, DUSP8, GNB1, RASD2, PRKCE, DNAJC5, ENC1, MAPK8IP1, SLC25A23, MEF2D, HAPLN4, MGAT3, LGI3, ACTL6B, ADAP1, SNAP91, USF2, PIANP, CYRIA, SNAP25, CAMKK2, NPTX1, TUBA4A, SLC6A1, ATP1A1,
GABBR1, HPCAL1, PAK1, PRRT2, STUM, EPB41L1, MT-ND3, HPCAL4, GALNT17, FAM81A, PNMA3, HLF, OGDHL, MTCH1, PEBP1, ZBTB18, RAP1GAP, CAMK1G, ACAP3, SLC25A22, BTBD2, ZER1, RAB11FIP3, ZMIZ2, CPLX1

Transcription factor: PRDM8 (PR/SET domain 8)
